Organism: Homo sapiens
Source: miEAA, miRWalk GO mature

microRNAs (61):
hsa-miR-374b-5p hsa-miR-224-5p hsa-miR-34a-5p hsa-miR-23a-3p hsa-miR-92a-3p hsa-miR-940 hsa-miR-375-3p hsa-miR-197-3p hsa-miR-20a-3p hsa-miR-132-3p hsa-miR-484 hsa-miR-125b-5p hsa-miR-124-3p hsa-miR-335-5p hsa-miR-615-3p hsa-miR-149-5p hsa-miR-182-5p hsa-miR-331-3p hsa-miR-142-5p hsa-miR-155-5p hsa-miR-27a-3p hsa-let-7e-5p hsa-miR-153-3p hsa-miR-339-5p hsa-miR-186-5p
hsa-miR-324-5p hsa-miR-769-3p hsa-miR-425-3p hsa-miR-98-5p hsa-miR-1-3p hsa-miR-361-3p hsa-miR-193b-3p hsa-miR-1180-3p hsa-miR-16-5p hsa-miR-96-5p hsa-miR-15a-5p hsa-miR-421 hsa-miR-223-3p hsa-miR-24-3p hsa-miR-378a-5p hsa-miR-7-5p hsa-miR-423-3p hsa-miR-26a-5p hsa-miR-92b-3p hsa-miR-17-5p hsa-miR-10a-5p hsa-miR-106b-3p hsa-miR-181d-5p hsa-miR-183-5p hsa-miR-25-3p
hsa-miR-144-3p hsa-miR-122-5p hsa-miR-222-3p hsa-miR-218-5p hsa-miR-9-5p hsa-miR-196a-5p hsa-miR-424-5p hsa-miR-342-3p hsa-let-7b-5p hsa-let-7d-5p hsa-miR-26b-5p

microRNA set: GO0034599 cellular response to oxidative stress
